GO term: nuclear ubiquitin ligase complex
Species: Mus musculus
Database: Gene Ontology annotations
Description: A ubiquitin ligase complex found in the nucleus.
Identifier: GO:0000152
Parent terms: is a ubiquitin ligase complex; is a nuclear protein-containing complex
Child terms with annotated genes: anaphase-promoting complex (22); BRCA1-BARD1 complex (2); PRC1 complex (18); BCOR complex (1)
Aspect: cellular component
Evidence codes: IBA biological aspect of ancestor; IEA electronic annotation; ISO sequence orthology; ISS sequence or structural similarity

Genes annotated directly (3):
- Brcc3dc (BRCA1/BRCA2-containing complex, subunit 3, domain containing): part of, ISO
- Brcc3 (BRCA1/BRCA2-containing complex, subunit 3): part of, ISO
- Babam2 (BRISC and BRCA1 A complex member 2): part of, ISS; IBA; IEA; ISO

Genes annotated directly: part of, IEA; ISO (4):
Bard1 Brca1 Brca2 Rad51

Further genes annotated to more specific terms (41):
Anapc1, Anapc10, Anapc11, Anapc13, Anapc15, Anapc16, Anapc2, Anapc4, Anapc5, Anapc7, Aurkaip1, Bcor, Bmi1, Cbx2, Cbx4, Cbx6, Cbx7, Cbx8, Cdc16, Cdc20, Cdc20b, Cdc23, Cdc26, Cdc27, Fzr1,
Mad2l2, Pcgf1, Pcgf2, Pcgf3, Pcgf5, Pcgf6, Phc1, Phc2, Phc3, Rbx1, Ring1, Rnf2, Samd11, Samd7, Ube2c, Ube2s
